Organism: Rattus norvegicus
Source: Gene Ontology annotations
Aspect: biological process
Evidence codes: ISO sequence orthology

Genes annotated directly: involved in, ISO (4):
Pvalb, Cntnap2, Fmr1, Tsc2

Genes annotated directly: acts upstream of or within, ISO (6):
Atp1a3, Kcnq3, Ptchd1, Gabrb3, Clptm1, Kcnq2

GO term: inhibitory chemical synaptic transmission
Synaptic transmission that results in an inhibitory postsynaptic potential.
Identifier: GO:0098977
Parent terms: is a chemical synaptic transmission
